# Familial Mediterranean Fever

Organism: Homo sapiens
Source: miEAA, HMDD precursor

microRNAs (7):
hsa-let-7d hsa-mir-107 hsa-mir-144 hsa-mir-148b hsa-mir-21 hsa-mir-4454 hsa-mir-451a
